# replication fork

Organism: Homo sapiens
Source: Gene Ontology annotations
Aspect: cellular component
Evidence codes: IBA biological aspect of ancestor; IDA direct assay; IEA electronic annotation; ISS sequence or structural similarity; NAS non-traceable author statement

The Y-shaped region of a replicating DNA molecule, resulting from the separation of the DNA strands and in which the synthesis of new strands takes place. Also includes associated protein complexes.

Genes annotated directly (26):
- BCL6 (BCL6 transcription repressor): colocalizes with, IDA PMID:10490843
- BLM (BLM RecQ like helicase): located in, ISS (part of chromosome, telomeric region)
- BRIP1 (BRCA1 interacting DNA helicase 1): is active in, IDA PMID:36608669
- DHFR (dihydrofolate reductase): is active in, IDA PMID:22235121
- DONSON (DNA replication fork stabilization factor DONSON): located in, IDA PMID:28191891
- HMCES (5-hydroxymethylcytosine binding, ES cell specific): is active in, IDA PMID:30554877; IDA PMID:32492421; IBA
- MRE11 (MRE11 double strand break repair nuclease): located in, IDA PMID:29290612
- MUS81 (MUS81 structure-specific endonuclease subunit): is active in, IDA PMID:28575661
- PCNA (proliferating cell nuclear antigen): located in, IDA PMID:9774970; IEA
- POLH (DNA polymerase eta): is active in, IBA
- PRIMPOL (primase and DNA directed polymerase): located in, IDA PMID:28534480
- RAD18 (RAD18 E3 ubiquitin protein ligase): located in, IDA PMID:18363965
- RAD51B (RAD51 paralog B): is active in, IBA | located in, IDA PMID:20207730; NAS PMID:32669601
- RAD51C (RAD51 paralog C): is active in, IBA | located in, IDA PMID:20207730; NAS PMID:32669601
- RAD51D (RAD51 paralog D): is active in, IBA | located in, IDA PMID:20207730; NAS PMID:32669601
- RADX (RPA1 related single stranded DNA binding protein, X-linked): is active in, IBA | located in, IDA PMID:28735897
- RECQL5 (RecQ like helicase 5): is active in, IDA PMID:18003859
- RTF2 (replication termination factor 2): located in, IDA PMID:29290612
- SHMT1 (serine hydroxymethyltransferase 1): is active in, IDA PMID:22235121
- TEX264 (testis expressed 264, ER-phagy receptor): is active in, IBA | located in, IDA PMID:32152270
- TYMS (thymidylate synthetase): is active in, IDA PMID:22235121
- UBE2B (ubiquitin conjugating enzyme E2 B): located in, IDA PMID:18363965
- UHRF1 (ubiquitin like with PHD and ring finger domains 1): located in, IDA PMID:17673620; IEA
- WRN (WRN RecQ like helicase): located in, ISS (coincident with SO:0000624); IEA
- XRCC2 (X-ray repair cross complementing 2): is active in, IBA | located in, IDA PMID:20207730; NAS PMID:32669601; IEA
- XRCC3 (X-ray repair cross complementing 3): is active in, IBA | located in, IDA PMID:20207730

Genes annotated directly: located in, IEA (7):
- NBN (nibrin)
- TP53BP1 (tumor protein p53 binding protein 1)
- DMAP1 (DNA methyltransferase 1 associated protein 1)
- DNMT1 (DNA methyltransferase 1)
- H2AX (H2A.X variant histone)
- TP53 (tumor protein p53)
- CHEK1 (checkpoint kinase 1)

Complexes and other annotated entities (1):
- BCDX2 complex: located in, NAS PMID:32669601

Further genes annotated to more specific terms (45):
- BAZ1B (bromodomain adjacent to zinc finger domain 1B)
- BCAS2 (BCAS2 pre-mRNA processing factor)
- CARM1 (coactivator associated arginine methyltransferase 1)
- CDC5L (cell division cycle 5 like)
- EME1 (essential meiotic structure-specific endonuclease 1)
- EME2 (essential meiotic structure-specific endonuclease subunit 2)
- ERCC5 (ERCC excision repair 5, endonuclease)
- ETAA1 (ETAA1 activator of ATR kinase)
- HELB (DNA helicase B)
- HLTF (helicase like transcription factor)
- MCM10 (minichromosome maintenance 10 replication initiation factor)
- MCM3 (minichromosome maintenance complex component 3)
- MMS22L (MMS22 like, DNA repair protein)
- PARP1 (poly(ADP-ribose) polymerase 1)
- PLRG1 (pleiotropic regulator 1)
- POLA1 (DNA polymerase alpha 1, catalytic subunit)
- POLA2 (DNA polymerase alpha 2, accessory subunit)
- POLD1 (DNA polymerase delta 1, catalytic subunit)
- POLD2 (DNA polymerase delta 2, accessory subunit)
- POLD3 (DNA polymerase delta 3, accessory subunit)
- POLD4 (DNA polymerase delta 4, accessory subunit)
- PRIM1 (DNA primase subunit 1)
- PRIM2 (DNA primase subunit 2)
- PRPF19 (pre-mRNA processing factor 19)
- REV1 (REV1 DNA directed polymerase)
- RFC1 (replication factor C subunit 1)
- RFC2 (replication factor C subunit 2)
- RFC3 (replication factor C subunit 3)
- RFC4 (replication factor C subunit 4)
- RFC5 (replication factor C subunit 5)
- RPA1 (replication protein A1)
- RPA2 (replication protein A2)
- RPA3 (replication protein A3)
- RPA4 (replication protein A4)
- SMARCA5 (SNF2 related chromatin remodeling ATPase 5)
- SMARCAD1 (SNF2 related chromatin remodeling ATPase with DExD box 1)
- SMARCAL1 (SNF2 related chromatin remodeling annealing helicase 1)
- TIMELESS (timeless circadian regulator)
- TIPIN (TIMELESS interacting protein)
- TONSL (tonsoku like, DNA repair protein)
- TREX1 (three prime repair exonuclease 1)
- WDHD1 (WD repeat and HMG-box DNA binding protein 1)
- XPA (XPA, DNA damage recognition and repair factor)
- ZMIZ2 (zinc finger MIZ-type containing 2)
- ZRANB3 (zinc finger RANBP2-type containing 3)

Identifier: GO:0005657
Parent terms: is a cellular anatomical structure; part of chromosome
Child terms with annotated genes: DNA replication factor C complex (5); replisome (24); nuclear replication fork (44)
